vitamin D-dependent rickets type 1B
Drosophila melanogaster, Alliance of Genome Resources disease annotations

A vitamin D-dependent rickets that is characterized by abnormally low levels of calcitriol and that has material basis in homozygous, compound heterozygous, or heterozygous mutation in the CYP2R1 gene on chromosome 11p15.

Identifier: DOID:0080887
Synonyms: CYP2R1-RELATED CONDITION; pseudovitamin D3 deficiency rickets due to 25-hydroxylase deficiency; selective 25-hydroxyvitamin D3 deficiency; VDDR1B; vitamin D hydroxylation-deficient rickets, type 1B
Parent terms: is a autosomal recessive disease; is a vitamin D-dependent rickets
Evidence codes: IEA electronic annotation

Associated genes (1):
- Cyp18a1 (Cytochrome P450 18a1): implicated via orthology, IEA based on CYP2R1 (Hsa)
